microRNA set: globoside biosynthetic process via lactosylceramide (GO:0010707)
Species: Homo sapiens
Database: miEAA, GO Annotations indirect mature

microRNAs (22):
hsa-miR-504-3p hsa-miR-218-5p hsa-miR-6499-3p hsa-miR-324-3p hsa-miR-1304-3p hsa-miR-6741-3p hsa-miR-615-3p hsa-miR-6890-3p hsa-miR-5193 hsa-miR-4284 hsa-miR-4772-3p hsa-miR-5693 hsa-miR-484 hsa-miR-1307-3p hsa-miR-891a-3p hsa-miR-6829-3p hsa-miR-760 hsa-miR-1281 hsa-miR-5698 hsa-miR-6791-3p hsa-miR-4638-5p hsa-miR-143-5p
